Organism: Homo sapiens
Source: Enrichr library DSigDB
Set type: genes related to a drug: targets, kinase assay hits, perturbation signatures and literature links
Resource: http://tanlab.ucdenver.edu/DSigDB/DSigDBv1.0/

Genes (43):
- HTR1B (5-hydroxytryptamine receptor 1B)
- SNAP25 (synaptosome associated protein 25)
- LDLR (low density lipoprotein receptor)
- BIK (BCL2 interacting killer)
- CFTR (CF transmembrane conductance regulator)
- MTHFR (methylenetetrahydrofolate reductase)
- HTR1A (5-hydroxytryptamine receptor 1A)
- DRD2 (dopamine receptor D2)
- AQP4 (aquaporin 4)
- CHRM5 (cholinergic receptor muscarinic 5)
- INS (insulin)
- PRL (prolactin)
- HTR1E (5-hydroxytryptamine receptor 1E)
- CHRM1 (cholinergic receptor muscarinic 1)
- CYP1A2 (cytochrome P450 family 1 subfamily A member 2)
- SC5D (sterol-C5-desaturase)
- HTR7 (5-hydroxytryptamine receptor 7)
- KCNH2 (potassium voltage-gated channel subfamily H member 2)
- TP53 (tumor protein p53)
- DRD3 (dopamine receptor D3)
- SHBG (sex hormone binding globulin)
- HTR1D (5-hydroxytryptamine receptor 1D)
- LEP (leptin)
- RGS4 (regulator of G protein signaling 4)
- GAA (alpha glucosidase)
- DRD1 (dopamine receptor D1)
- GSK3B (glycogen synthase kinase 3 beta)
- CHRM4 (cholinergic receptor muscarinic 4)
- HTR2A (5-hydroxytryptamine receptor 2A)
- AKT1 (AKT serine/threonine kinase 1)
- HMGCS1 (3-hydroxy-3-methylglutaryl-CoA synthase 1)
- ABCB11 (ATP binding cassette subfamily B member 11)
- HTR2C (5-hydroxytryptamine receptor 2C)
- HRH1 (histamine receptor H1)
- ABCB1 (ATP binding cassette subfamily B member 1)
- SLC22A2 (solute carrier family 22 member 2)
- HTR6 (5-hydroxytryptamine receptor 6)
- GFER (growth factor, augmenter of liver regeneration)
- ABCG2 (ATP binding cassette subfamily G member 2 (JR blood group))
- HMGCR (3-hydroxy-3-methylglutaryl-CoA reductase)
- HTR1F (5-hydroxytryptamine receptor 1F)
- SLC2A4 (solute carrier family 2 member 4)
- SREBF2 (sterol regulatory element binding transcription factor 2)

Set: olanzapine CTD 00002854
